Microglia cells, Ependymoma
Homo sapiens, singleCellBase

Papers: Single-Cell RNA-Seq Reveals Cellular Hierarchies and Impaired Developmental Trajectories in Pediatric Ependymoma
Tissue: Ependymoma

Markers, PMID 32663469 (3):
- CD14 (CD14 molecule)
- CSF1R (colony stimulating factor 1 receptor)
- FCER1G (Fc epsilon receptor Ig)
